# PMC3023029__F2

Organism: Homo sapiens
Source: Harmonizome dataset PFOCR Pathway Figure Associations 2023
Set type: pathway

Intracellular transport pathway of Shiga toxin (Pathway Figure Optical Character Recognition, )

Genes (14):
SNX1, VAMP3, YKT6, ARL1, ARHGAP21, SNX8, SNX2, RAB33B, SYK, RAB43, EHD3, CDC42, RAB6A, VAMP4

Study: PMC3023029
Link: https://pfocr.wikipathways.org/figures/PMC3023029__F2.html
